Transcription factor: Erf (Ets2 repressor factor)
Species: Mus musculus
Database: TransmiR v3, ChIP-seq

Level 1: binding at a predicted promoter (61):
- mmu-let-7g
- mmu-mir-101c
- mmu-mir-12188
- mmu-mir-12196
- mmu-mir-12197
- mmu-mir-12205
- mmu-mir-12206
- mmu-mir-135b
- mmu-mir-138-2
- mmu-mir-146b
- mmu-mir-15b
- mmu-mir-16-2
- mmu-mir-1938
- mmu-mir-1942
- mmu-mir-1945
- mmu-mir-1960
- mmu-mir-21a
- mmu-mir-23b
- mmu-mir-24-1
- mmu-mir-26b
- mmu-mir-27b
- mmu-mir-3076
- mmu-mir-3084-2
- mmu-mir-3086
- mmu-mir-32
- mmu-mir-3535
- mmu-mir-497b
- mmu-mir-5113
- mmu-mir-5119
- mmu-mir-5124a
- mmu-mir-5615-1
- mmu-mir-5620
- mmu-mir-5621
- mmu-mir-5627
- mmu-mir-6236
- mmu-mir-6394
- mmu-mir-6417
- mmu-mir-688
- mmu-mir-6920
- mmu-mir-6921
- mmu-mir-6922
- mmu-mir-6923
- mmu-mir-6926
- mmu-mir-6928
- mmu-mir-6935
- mmu-mir-6939
- mmu-mir-702
- mmu-mir-7038
- mmu-mir-7042
- mmu-mir-7051
- mmu-mir-7060
- mmu-mir-7079
- mmu-mir-708
- mmu-mir-7227
- mmu-mir-7655
- mmu-mir-7656
- mmu-mir-7657
- mmu-mir-7666
- mmu-mir-7681
- mmu-mir-7b
- mmu-mir-874

Level 2: binding at a promoter supported by high-throughput data (101):
mmu-let-7f-2 mmu-mir-106b mmu-mir-128-1 mmu-mir-186 mmu-mir-1929 mmu-mir-1930 mmu-mir-1958 mmu-mir-1964 mmu-mir-199a-1 mmu-mir-207 mmu-mir-219b mmu-mir-25 mmu-mir-3057 mmu-mir-3060 mmu-mir-3066 mmu-mir-3068 mmu-mir-3077 mmu-mir-3082 mmu-mir-3087 mmu-mir-3091 mmu-mir-30c-1 mmu-mir-30e mmu-mir-3101 mmu-mir-3113 mmu-mir-320
mmu-mir-3473d mmu-mir-3473g mmu-mir-3569 mmu-mir-3572 mmu-mir-3620 mmu-mir-423 mmu-mir-5122 mmu-mir-5123 mmu-mir-5133 mmu-mir-5619 mmu-mir-5710 mmu-mir-6516 mmu-mir-6540 mmu-mir-6541 mmu-mir-664 mmu-mir-6897 mmu-mir-6898 mmu-mir-6900 mmu-mir-6905 mmu-mir-6913 mmu-mir-6914 mmu-mir-6915 mmu-mir-6933 mmu-mir-6936 mmu-mir-6946
mmu-mir-6949 mmu-mir-6952 mmu-mir-6955 mmu-mir-6960 mmu-mir-6966 mmu-mir-6967-1 mmu-mir-6967-2 mmu-mir-697 mmu-mir-6970 mmu-mir-6971 mmu-mir-6975 mmu-mir-6979 mmu-mir-6984 mmu-mir-6998 mmu-mir-6999 mmu-mir-7002 mmu-mir-7006 mmu-mir-7019 mmu-mir-7024 mmu-mir-7026 mmu-mir-7028 mmu-mir-7036a mmu-mir-7037 mmu-mir-7052 mmu-mir-706
mmu-mir-7065 mmu-mir-7068 mmu-mir-7069 mmu-mir-7075 mmu-mir-7081 mmu-mir-7082 mmu-mir-7084 mmu-mir-709 mmu-mir-7090 mmu-mir-719 mmu-mir-7237 mmu-mir-7648 mmu-mir-7650 mmu-mir-7652 mmu-mir-7654 mmu-mir-7661 mmu-mir-7663 mmu-mir-7665 mmu-mir-7674 mmu-mir-7a-1 mmu-mir-8094 mmu-mir-8098 mmu-mir-872 mmu-mir-877 mmu-mir-93
mmu-mir-98
